microRNA set: GRHL2
Species: Homo sapiens
Database: miEAA, TransmiR Transcription factors precursor

microRNAs (300):
hsa-mir-5684, hsa-mir-3620, hsa-mir-6787, hsa-mir-3177, hsa-mir-639, hsa-mir-3973, hsa-mir-6796, hsa-mir-3913-2, hsa-mir-549a, hsa-mir-3936, hsa-mir-1908, hsa-mir-4485, hsa-mir-3202-1, hsa-mir-6811, hsa-mir-4799, hsa-mir-6509, hsa-mir-4648, hsa-mir-3064, hsa-mir-378j, hsa-mir-4771-2, hsa-mir-4797, hsa-mir-12117, hsa-mir-548at, hsa-mir-7973-2, hsa-mir-4760,
hsa-mir-130a, hsa-mir-4257, hsa-mir-7153, hsa-mir-5700, hsa-mir-6075, hsa-mir-4256, hsa-mir-548s, hsa-mir-4504, hsa-mir-181a-1, hsa-mir-6505, hsa-mir-203a, hsa-mir-6778, hsa-mir-6890, hsa-mir-9986, hsa-mir-141, hsa-mir-6079, hsa-mir-1206, hsa-mir-10400, hsa-mir-1178, hsa-mir-326, hsa-mir-4451, hsa-mir-12129, hsa-mir-3616, hsa-mir-4745, hsa-mir-584,
hsa-mir-4251, hsa-mir-4706, hsa-mir-320b-2, hsa-mir-499a, hsa-mir-3125, hsa-mir-6124, hsa-mir-6732, hsa-mir-4520-1, hsa-mir-4761, hsa-mir-6769b, hsa-mir-12136, hsa-mir-548ai, hsa-mir-6506, hsa-mir-589, hsa-mir-4692, hsa-mir-6784, hsa-mir-3145, hsa-mir-640, hsa-mir-200a, hsa-mir-6715b, hsa-mir-6076, hsa-mir-4789, hsa-mir-635, hsa-mir-429, hsa-mir-3679,
hsa-mir-6529, hsa-mir-191, hsa-mir-6814, hsa-mir-7109, hsa-mir-1289-1, hsa-mir-6737, hsa-mir-6829, hsa-mir-6514, hsa-mir-4708, hsa-mir-6895, hsa-mir-548ax, hsa-mir-1282, hsa-mir-4734, hsa-mir-4509-2, hsa-mir-101-2, hsa-mir-4728, hsa-mir-582, hsa-mir-6876, hsa-mir-568, hsa-mir-6815, hsa-mir-6513, hsa-mir-4477b, hsa-mir-4715, hsa-mir-1237, hsa-mir-28,
hsa-mir-6080, hsa-mir-6887, hsa-mir-4296, hsa-mir-6772, hsa-mir-4444-1, hsa-mir-605, hsa-mir-6731, hsa-mir-4279, hsa-mir-99a, hsa-mir-10526, hsa-mir-1290, hsa-mir-548z, hsa-mir-934, hsa-mir-1207, hsa-mir-6779, hsa-mir-4747, hsa-mir-4758, hsa-mir-125b-2, hsa-mir-5010, hsa-mir-548v, hsa-mir-9851, hsa-mir-6799, hsa-mir-7156, hsa-mir-6785, hsa-mir-4726,
hsa-mir-4285, hsa-mir-4668, hsa-mir-4506, hsa-mir-1255a, hsa-mir-548ap, hsa-mir-7978, hsa-mir-1205, hsa-mir-4328, hsa-mir-4519, hsa-mir-4756, hsa-mir-6868, hsa-mir-4259, hsa-mir-5689, hsa-mir-4440, hsa-mir-153-2, hsa-mir-149, hsa-mir-548u, hsa-mir-6734, hsa-mir-3198-1, hsa-mir-5687, hsa-mir-675, hsa-mir-200c, hsa-mir-483, hsa-mir-4709, hsa-mir-8082,
hsa-mir-6499, hsa-mir-7845, hsa-mir-151a, hsa-mir-6126, hsa-mir-6888, hsa-mir-1276, hsa-mir-922, hsa-mir-1199, hsa-mir-4738, hsa-mir-11401, hsa-mir-4473, hsa-mir-6775, hsa-mir-1287, hsa-mir-4660, hsa-mir-4513, hsa-mir-3133, hsa-mir-125b-1, hsa-mir-8072, hsa-mir-3122, hsa-mir-6894, hsa-mir-6782, hsa-mir-1469, hsa-mir-5586, hsa-mir-6762, hsa-let-7c,
hsa-mir-1322, hsa-mir-4312, hsa-mir-3686, hsa-mir-5707, hsa-mir-6882, hsa-mir-4742, hsa-mir-548j, hsa-mir-3194, hsa-mir-6835, hsa-mir-4509-3, hsa-mir-3200, hsa-mir-181b-1, hsa-mir-4422, hsa-mir-100, hsa-mir-4669, hsa-mir-345, hsa-mir-1825, hsa-mir-6823, hsa-mir-10396a, hsa-mir-711, hsa-mir-6821, hsa-mir-425, hsa-mir-3193, hsa-mir-3621, hsa-mir-3941,
hsa-mir-4634, hsa-mir-3648-2, hsa-mir-200b, hsa-mir-6879, hsa-mir-643, hsa-mir-4474, hsa-mir-4478, hsa-mir-612, hsa-mir-3651, hsa-mir-595, hsa-mir-4436b-1, hsa-mir-1538, hsa-mir-3116-1, hsa-mir-661, hsa-mir-6070, hsa-mir-614, hsa-mir-554, hsa-mir-6508, hsa-mir-548d-1, hsa-mir-3165, hsa-mir-561, hsa-mir-5193, hsa-mir-935, hsa-mir-6715a, hsa-mir-6728,
hsa-mir-6874, hsa-mir-6726, hsa-mir-342, hsa-mir-5093, hsa-mir-3191, hsa-mir-1910, hsa-mir-6810, hsa-mir-4252, hsa-mir-3150a, hsa-mir-7976, hsa-mir-6735, hsa-mir-5692b, hsa-mir-3152, hsa-mir-5705, hsa-let-7a-2, hsa-mir-9-1, hsa-mir-548aq, hsa-mir-9902-1, hsa-mir-4796, hsa-mir-4503, hsa-mir-6870, hsa-mir-6791, hsa-mir-4508, hsa-mir-4514, hsa-mir-1200,
hsa-mir-7703, hsa-mir-3926-1, hsa-mir-4287, hsa-mir-4661, hsa-mir-6889, hsa-mir-6760, hsa-mir-3613, hsa-mir-4530, hsa-mir-7112, hsa-mir-12122, hsa-mir-12118, hsa-mir-12132, hsa-mir-1204, hsa-mir-4802, hsa-mir-4322, hsa-mir-4501, hsa-mir-4292, hsa-mir-583, hsa-mir-9902-2, hsa-mir-4695, hsa-mir-2117, hsa-mir-548c, hsa-mir-8085, hsa-mir-6773, hsa-mir-203b,
hsa-mir-21, hsa-mir-581, hsa-mir-6837, hsa-mir-623, hsa-mir-365a, hsa-mir-3622a, hsa-mir-5047, hsa-mir-4433a, hsa-mir-6838, hsa-mir-320b-1, hsa-mir-3128, hsa-mir-5694, hsa-mir-9898, hsa-mir-1252, hsa-mir-2115, hsa-mir-3605, hsa-mir-3652, hsa-mir-8086, hsa-mir-4509-1, hsa-mir-937, hsa-mir-4512, hsa-mir-3622b, hsa-mir-5088, hsa-mir-135b, hsa-mir-648
